Phenotype: increased replication fork pausing at tRNA genes
Species: Schizosaccharomyces pombe
Database: PomBase single-locus phenotype annotations
Description: A cellular process phenotype observed in the vegetative growth phase of the life cycle in which replication fork pausing occurs to a greater extent than normal at tRNA genes.
Identifier: FYPO:0005767
Synonyms: increased replication fork pausing at transfer RNA genes; increased replication fork pausing at tRNA genes during vegetative growth
Parent terms: is a increased replication fork pausing

Genes whose perturbation gives this phenotype (1):
- pfh1 (DNA repair and recombination protein): pfh1+ (wild_type, Knockdown, Chromatin immunoprecipitation experiment) PMID:27611590
